Organism: Bos taurus
Source: Gene Ontology annotations
Aspect: biological process
Evidence codes: IBA biological aspect of ancestor; IEA electronic annotation; ISS sequence or structural similarity

Genes annotated directly (6):
- AMDHD2 (amidohydrolase domain containing 2): involved in, IEA
- GNPDA1 (glucosamine-6-phosphate deaminase 1): involved in, IBA
- GNPDA2 (glucosamine-6-phosphate deaminase 2): involved in, IBA
- NAGK (N-acetylglucosamine kinase): involved in, IEA
- NPL: involved in, ISS; IBA; IEA
- RENBP (renin binding protein): involved in, IEA

GO term: N-acetylneuraminate catabolic process
The chemical reactions and pathways resulting in the breakdown of N-acetylneuraminate, the anion of 5-(acetylamino)-3,5-dideoxy-D-glycero-D-galacto-non-3-ulosonic acid.
Identifier: GO:0019262
Synonyms: N-acetylneuraminate breakdown; N-acetylneuraminate catabolism; N-acetylneuraminate degradation
Parent terms: is a N-acetylneuraminate metabolic process; is a amino sugar catabolic process; is a carboxylic acid catabolic process
